GO term: detection of mechanical stimulus
Species: Macaca mulatta
Database: Gene Ontology annotations
Description: The series of events by which a mechanical stimulus is received and converted into a molecular signal.
Identifier: GO:0050982
Parent terms: is a detection of external stimulus; is a detection of abiotic stimulus; is a response to mechanical stimulus
Child terms with annotated genes: detection of muscle stretch (2); detection of mechanical stimulus involved in sensory perception (17)
Aspect: biological process
Evidence codes: IBA biological aspect of ancestor; IEA electronic annotation

Genes annotated directly (3):
- CTNNB1 (catenin beta 1): involved in, IEA
- JUP (junction plakoglobin): involved in, IEA
- PECAM1 (platelet and endothelial cell adhesion molecule 1): involved in, IEA

Genes annotated directly: involved in, IBA (7):
- PIEZO1 (piezo type mechanosensitive ion channel component 1)
- PKD2 (polycystin 2, transient receptor potential cation channel)
- PKD1L3 (polycystin 1 like 3, transient receptor potential channel interacting)
- PKD2L1 (polycystin 2 like 1, transient receptor potential cation channel)
- HUS1 (HUS1 checkpoint clamp component)
- PKDREJ (polycystin family receptor for egg jelly)
- PIEZO2 (piezo type mechanosensitive ion channel component 2)

Further genes annotated to more specific terms (19):
- CAV3 (caveolin 3)
- CHRNA10 (cholinergic receptor nicotinic alpha 10 subunit)
- COL11A1 (collagen type XI alpha 1 chain)
- CSRP3 (cysteine and glycine rich protein 3)
- HPN (hepsin)
- KCNA1 (potassium voltage-gated channel subfamily A member 1)
- KCNQ1 (potassium voltage-gated channel subfamily Q member 1)
- KIT (KIT proto-oncogene, receptor tyrosine kinase)
- LHFPL5 (LHFPL tetraspan subfamily member 5)
- PTPRQ (protein tyrosine phosphatase receptor type Q)
- SCN10A (sodium voltage-gated channel alpha subunit 10)
- SCN11A (sodium voltage-gated channel alpha subunit 11)
- SCN1A (sodium voltage-gated channel alpha subunit 1)
- SCN9A (sodium voltage-gated channel alpha subunit 9)
- TMC1 (transmembrane channel like 1)
- TMC2 (transmembrane channel like 2)
- TMEM87A (transmembrane protein 87A)
- TRPA1 (transient receptor potential cation channel subfamily A member 1)
- WHRN (whirlin)
